# gfzf (GST-containing FLYWCH zinc-finger protein) (part 2 of 2)

Organism: Drosophila melanogaster
Source: GTRD 18.06
Method: at least one ChIP-seq meta-cluster of the factor in the promoter, -1000 to +100 bp from the transcription start site

Bound genes, continued:
crim, CG13123, nrv2, Jon65Ai, Ltn1, Roc1a, CG18259, Sf3b1, vig, CG9801, PNUTS, CG33169, spirit, CG8818, CG2875, JMJD4, EMC8-9, phtf, lncRNA:CR44417, ifc, Nep2, Exo70, EMC2B, CG15047, CG34007,
gammaSnap1, trus, HDAC1, Tango9, Uxs, CG16974, CG17896, Dph4, Pi4KIIIalpha, srl, CG34140, asRNA:CR45257, CG7148, asf1, dnc, CG6073, NaPi-III, put, CG42806, CG3253, RNASEK, FBgn0259704, roq, MCU, CG7101,
defl, gammaTub23C, Rpp21, CG6583, CG9171, Zip48C, CG17078, Cyp40, CG10011, CG4627, Ipp, flr, CG1275, CG7745, CG5262, PIG-V, CG9776, cnn, CG45085, BEAF-32, lectin-22C, Gnptab, Top3beta, Mgat1, AnxB11,
UBL3, Anp, Fbl6, CycA, mRpL45, CG31626, snoRNA:Me18S-C1096, FBgn0260441, Xxylt, pst, Pldn, CG17734, mtSSB, HisRS, RpS23, CG8003, ND-PDSW, CG2218, mRpL52, Sk2, Amacr, CG3407, CG14667, mRpL15, PIG-Z,
PolE1, egh, Torsin, PGRP-LE, lncRNA:CR32027, FBgn0014002, CG3777, CG14562, l(2)05714, pit, Acf, Keap1, Polr2L, mir-9378, CG9853, okr, Trpgamma, Syx18, cpo, CG8187, magu, CaMKII, sloth2, Ran, CG13917,
CG34195, CG12107, CG42558, Sap30, AhcyL1, p38b, garz, SdhB, Mkk4, CG12883, bves, Usp32, Rtnl1, Sema1b, CG32638, CG4882, Uba5, Dark, CG32537, pnut, CG10747, Tbc1d15-17, HSPBAP1, SMC6, Remo,
bug, CG3277, BubR1, Nnp-1, yem, pav, Diap1, Nsf2, CG16935, CG14860, Cdk7, asRNA:CR45874, Try29F, CG34203, Tctp, CG2915, CG4239, dgt1, Chc, Ubi-p63E, Flo2, CG42495, SF1, toc, mir-4912,
Sc2, CG14864, CG9515, CG14657, Wdr92, lncRNA:CR45165, GMF, yps, Tlk, CG12054, eIF3k, Dyrk3, CG34308, dop, mod, rtv, CIA30, Taf6, woc, CG3558, asRNA:CR45162, mRpL48, Pex16, tun, CG32263,
sip2, uzip, Nadk1a, TM9SF4, mor, CG32625, Hydr1, CG3735, Rassf, Gp93, CkIIalpha-i3, fipi, Aos1, Coprox, jb, drongo, CG31211, CG15014, CG42813, osa, RpS17, CG33062, Cep97, CG5800, CG6479,
CG11125, Nedd4, FBgn0035987, CG7601, CG30122, CG6066, Nxf3, Arf4, osi, CG18659, Fis1, CG11362, Uch-L5, ChLD3, CG3552, Adk2, stc, CG14478, Cdc27, Rlb1, lncRNA:CR44994, CG4049, nSMase, mei-41, tay,
Naxe, Cks85A, alpha4GT1, CG11095, Nup93-1, gek, CG9577, Cyp6t1, CG8475, CG34163, goe, Lpin, eEF1alpha1, MED10, Polr3C, mir-2496, CG31368, CG14621, CG9855, Alp12, vret, CalpB, asRNA:CR43463, CG7183, LTV1,
Socs16D, CG2691, snoRNA:M, rump, CG4617, CG31457, Vha100-2, CG8929, CG2993, CG4210, eIF2Bdelta, lncRNA:CR44556, Chchd2, lncRNA:CR31840, lark, Mfe2, Ilk, Cerk, CG2617, CG32091, pds5, PIG-Wa, CkIIbeta, CG3527, Cyt-b5,
CG17683, cindr, spin, MAN1, tapas, asRNA:CR43889, CG17841, CG31637, CG13185, TH1, Oatp30B, CG42637, MED16, gro, Sik3, Delta, CG15747, RFeSP, Oseg5, Tbcd, CG42516, GLaz, CG3955, CG33695, CG13806,
Nacalpha, UQCR-11, CG14561, su(Hw), del, CG2887, Tace, AstA-R1, apt, CG14073, Lis-1, alt, CG14645, FBgn0037636, CG6610, CG13501, CG2991, dod, CG10466, CG8372, lncRNA:CR33963, cnir, Srp9, hd, Crk,
DCTN5-p25, CG33272, Coa8, RpL36, Rpn9, Hel89B, Sf3a1, lost, retm, CG1233, Spps, CG30338, CG2246, alpha-Man-IIb, Amph, CG3386, Snx1, Svil, CG10286, Top3alpha, CG2116, Ras64B, MED24, Pgant5, CG9706,
CG10492, Pngl, Sps1, MFS16, CG34199, CG17600, SdhC, lectin-24Db, Pif1B, CG12213, CG43739, CG12128, Vha14-1, CG1307, lig, CG14414, egg, Tnks, CG6791, Vti1a, CG2909, CG6664, Unc50, PIG-C, CG11836,
Msp300, Sara, Cyt-c-p, fand, CG5805, SKIP, sloth1, cort, tefu, asRNA:CR44512, Cds, plx, CG33170, CG14450, CG4238, CG17721, ND-51, Ptpmeg2, ctp, CG8230, EMC5, FBgn0030170, Nup98-96, Ets96B, RpS19a,
Hyccin, PLCXD, Rpn6, CG6443, NaCP60E, Pi3K92E, g, lgs, CG8312, CG7523, CG15160, Dd, MYPT-75D, CkIalpha, Trl, sina, Treh, Cals, Sfmbt, CG3534, Rbm13, asRNA:CR46082, beta-Man, mim, Dpm1,
par-6, Cdc50, Mgtor, Sdc, CG42455, CG14135, qkr58E-3, CG5535, Trm7-32, Nnf1a, ro, CG46311, Lztr1, FRG1, CG4593, CG1074, CG15742, Snx16, Pfdn2, Tsr1, CG13707, PI31, kel, CG3032, CG4598,
CG14442, mir-4974, CG5026, Usp10, CG31650, CG5961, Atg7, Cpr, cn, CG30001, Ziz, InR, Nop60B, CG12025, CG8176, Pfdn1, htk, Su(Tpl), Stoml2, CG2202, Gapdh1, Zyx, AP-1gamma, CG32280, LBR,
Manf, Sec31, Tango10, snoRNA:Psi28S-3327a, lncRNA:CR42861, CG6324, snoRNA:Psi28S-2444, mRpS17, CG12123, Dhx15, CG8915, CG17207, snoRNA:2R:9445205, CG10646, Nup43, CG10874, ens, CG7137, Tsp42Ed, sun, CG3817, Sting, Mob4, Alas, SpdS,
crp, CG11699, Naprt, LanB2, GramD1B, Tbc1d8-9, Sf3b6, Cadps, mir-3643, CG7943, PAPLA1, mei-W68, Charon, ERp60, UQCR-Q, Mvd, Ac78C, Klp10A, CG10283, Polr2M, mask, Dab, lncRNA:CR43130, ash2, MCTS1,
PNPase, spen, CG33229, hpo, babo, Xrcc2, CG7322, eIF3l, SmD2, Tsp42Ee, GstE13, ND-18, CG4957, eag, SMC2, CG8788, fidipidine, snRNP-U1-C, NUCB1, CG13698, Mlh1, pkaap, Sgf11, CG12576, CG31122,
CG2260, scrib, flw, CG18508, FBgn0035707, CG2519, gNacalpha, kermit, CG32276, CG15356, Pbgs, CG34288, Asciz, snoRNA:Or-aca5, CG3009, CG30394, Cp110, RpLP2, rg, Pxt, bs, Hcs, Alp1, spag, asRNA:CR44653,
RpL41, Hmr, ZnT35C, CG4596, CG9799, CG31523, Rad17, CG8289, CG31548, chm, bsd, Taf2, CG13380, CG6695, SCAR, CG15914, Fancd2, Mer, CG5850, ScsbetaG, Tif-IA, CDK2AP1, Atac2, ATPsynepsilonL, Tango2,
CG6984, CG14810, wnd, Dis3, RagA-B, Tes, CG7546, CG9626, CG8516, zpg, peng, CG3808, Rint1, Magi, Poc1, Su(var)2-HP2, RpS10b, CG30156, Acyp2, CG9175, RNF220, CG34345, lncRNA:CR44392, simj, CG9380,
Smox, GatA, Sas-4, Cmtr1, Ino80, Oseg6, ana1, Gr63a, CG9467, Orc4, Ppt1, CG30484, snoRNA:U49:66Db, plum, Or67b, Gug, Srg3, Csp, FBgn0265182, CG3045, CG8841, CG11788, RpS27A, PpD3, cl,
CdGAPr, CtIP, mus301, Pdxk, ZIPIC, eco, hzg, Tis11, Lamtor5, Phs, Pka-R1, puf, Fic, CG9986, CG1371, CG2694, Mvl, RhoGAP68F, Pfdn5, CG9107, Wdfy2, CG4789, CG14244, RhoGAP100F, Usp20-33,
mir-4977, CG8243, mud, Arl8, ICA69, Tmf, Btnd, CG5087, CG3294, CG6966, CG14971, CG5466, brv3, Hipk, FASN1, Pex14, CG13625, Mcr, mir-4981, CG13032, Isha, adp, Dek, CG33017, CG13398,
mir-4949, Trissin, dock, snoRNA:Me28S-C2645b, CG12909, vls, Nxt1, Cbs, CG30091, CG4751, CG11807, Fit1, FBgn0263039, EMC10, Sply, DCTN4-p62, Npl4, CG10898, CG9356, snoRNA:Me18S-A425, Zip88E, CG4282, Es2, PlexB, CG15771,
Patsas, Rtel1, Iswi, CG13344, gw, sgl, loco, Hsl, eIF3a, CG45049, p23, Nemp, HP5, Rpp20, CG13551, CG7970, mRpL47, CG10405, CG9953, CG43163, GlcAT-S, Nepl8, Hpr1, CG12643, Adsl,
CG11523, Ypel, Tfb1, CYLD, Tab2, Vav, CG10979, CG13177, lncRNA:CR44895, CG3634, Sin3A, RIOK2, Drsl1, CG14292, pho, pll, CG3662, fy, mys, CG3702, CG1648, CG30016, Ctl2, SCOT, RpS15,
Aatf, Art3, rsh, Rheb, RanBP3, CG8839, dbe, l(3)neo43, hts, CG8298, Dp1, tHMG2, CG2225, Mgat2, vas, RpS27, Ublcp1, CG6254, CG3651, ASPP, uri, lncRNA:CR45168, CG6700, CG4098, IntS6,
tRNA:Trp-CCA-2-4, lncRNA:CR44068, CG9240, Vps60, Tsen54, tank, ATPsynC, Not1, Tpt, CG7692, shot, polybromo, CG10171, P58IPK, Hsp60A, Rbfox1, Gk2, cni, SkpB, CG2211, CG4645, CG3436, snoRNA:gcl-a, CG9641, CG14995,
Nprl2, mAcon1, CG8204, mRpS22, Marcal1, CG9784, CHOp24, CG3420, ATPsyndelta, CG30096, SLIRP2, Pink1, SelG, Ogg1, CG7218, CG10565, Gyf, CG42371, MESR6, His2Av, CG3040, FBgn0266452, CG13001, CG3918, Pisd,
CG7997, Nup93-2, AQP, vimar, Gapdh2, Cpsf6, CG5273, MED20, Rb97D, Vps35, ssp2, Pop4, Alg2, Hexim, VhaAC39-1, CG2931, oaf, CG12170, Naa80, CG4658, ND-30, timeout, Stam, CG2162, CG32536,
CG13326, scu, RpL6, raw, ana3, lncRNA:CR46257, TfIIFbeta, MED23, CG43317, CG6409, kuz, oxt, Pop2, Sec71, FBgn0027885, bun, Rbsn-5, CG14722, Nup62, ast, CG5854, Sry-alpha, CG33107, CtsF, CG9921,
CG5877, CG44088, Dph2, eEF1beta, CG10561, pps, CG18766, CtsL4, lncRNA:CR42862, Mical, CG1943, CG42557, CG13949, Taf12, CG5196, MFS10, CG3500, Raf, Chmp1, GC1, Aef1, CG14232, Gprk1, CR33319, hrm,
Epg5, Spt6, DnaJ-60, Trf4-1, scf, CG12384, Sry-beta, Idh3b, Tsp96F, CG10026, CG13096, CG7668, DCP1, CG11076, CG6937, mh, Tmem214, Ing3, Dap160, Caf1-55, snoRNA:Me28S-C2645a, CG4281, CG44194, mRpL23, Atox1,
FBXO11, Ppat-Dpck, Chd1, T48, Dbp80, CG8366, CG18809, CG7382, CG12065, FBgn0264751, MICAL-like, Galphai, Skp2, dtn, PolZ2, wcd, DNAlig4, FBgn0030294, CG3764, Rab2, Nedd8, Rcd5, CG2818, Taldo, CG7914,
Pex13, CG18870, CG18213, ph-p, ssx, CG6654, Tpst, SH3PX1, mle, PDCD-5, Surf6, CG7156, Uxt, CG13667, Sgf29, CG33172, aPKC, Top1, CG12236, CG11964, mRpL53, gzl, CG43191, CG9902, pzg,
snoRNA:Psi18S-1275, CheB93a, Cenp-C, CG12617, CR42875, APC10, Hrb87F, epsilonCOP, Chchd3, Lrrk, Cirl, lncRNA:CR45082, Egm, Dlic, Eps-15, Slbp, mRpS16, mtsh, sel, PolA1, bbx, CG11180, Nprl3, eIF2alpha, Usp16-45,
tty, fs(2)ltoPP43, rod, RhoU, HDAC3, ush, cno, CG45069, Kdm5, CG15536, CG30379, CSN8, Pabp2, RfC38, Prosalpha3, shv, CG7810, CG2003, CG11403, CG14036, RpL8, HUWE1, PIG-K, Afti, NFAT,
MBD-R2, Sirup, Prp40, hyx, moody, Sec6, CG14411, CG13623, AIF, Upf1, CG9609, asRNA:CR43469, Ubc4, Bsg, UQCR-14, CR43671, Vta1, Gga, r-l, CG11474, Cep164, CG8668, Tsen2, Sec61beta, Plzf,
Lipt2, hng1, CG8419, Cnep1r2, ProRS-m, dom, Mps1, crok, CG3358, Fas2, atl, Clamp, sesB, chb, Arpc1, tacc, RpL3, Rilpl, Prestin, Ndc80, Ube4A, mir-303, dlt, Egfr, Nct,
wit, Akt, Fgop2, msps, Vha68-2, Map205, eIF4A, Vps53, mRpS21, MSBP, Nup54, Tango5, mfrn, Tapdelta, qkr54B, Stat92E, gammaSnap2, CG3862, c11.1, Prp8, Nipsnap, CG9992, CG7518, CG13609, l(2)gl,
CG6621, asRNA:CR45928, DCP2, Mybbp1A, CG9008, Grip, bin3, SecS, Alg1, CG7889, Setx, CG32281, CG33981, CG8460, Mgat4a, RpL40, Fak, CG14230, Sse, Aps, PolZ1, mRpL38, asRNA:CR43470, Ogdh, CG9890,
CG15208, CG12081, Herc4, Rack1, CG8611, sta, sp3, COX5A, Cap-G, Paip2, Nrg, CG9945, CG6345, Nop10, Abca3, Gtpx, CG15465, CycG, CG33635, CG1738, Mat89Ba, Dbp73D, piwi, AGO1, CG8675,
Tbcb, cnc, CG4174, Dpck, CG5787, CG6153, pira, CG32486, CG8043, CG10137, rb, Rim2, Orcokinin, CG2701, Prx2, Roe1, lt, CG8531, RYBP, Vamp7, sima, Mat1, CG10077, vap, kcc,
CG14464, RASSF8, ppan, Ercc1, CG7646, p24-1, Dis3l2, Dbp45A, CG31223, cbc, Vha26, N, CG12253, Acsl, CG11777, CG10222, CG4612, wapl, RpL21, CG3038, Mst36Fa, ras, CG10265, CSN3, trx,
Sil1, Prp38, CG1582, Mtmr6, CG8414, Sod1, Rbp9, RAF2, asRNA:CR43959, CG10055, Uhg3, mir-308, snoRNA:Me28S-G980, CG4297, beta-PheRS, ORMDL, CG10375, Dhpr, CG8617, Hmu, CG33090, CR43142, CG13766, CG3021, Syn2,
asRNA:CR45620, Lnpk, Jra, rictor, CG9667, Dgkepsilon, msl-1, egl, Usp39, CG11030, HemK1, Rab26, schlank, Usp1, Myb, mtgo, Diap2, bocks, gpp, Appl, BORCS5, Pyroxd1, Rlip, Trs20, imd,
Rab21, Cdc37, CG6650, Atg2, CG3907, CG6693, Dp, SLC5A11, Pak3, Serinc, CG13603, CG42518, snoRNA:Me18S-C419, bel, red, Mettl5, alpha-Est10, sds22, esc, Myo10A, CalpA, CG31550, Rab6, RabX1, CG11200,
CG33672, sicily, glu, CG8569, FBgn0082953, CG11367, Bre1, CG14710, CG9132, Brd8, CG2975, RpL26, dup, bsk, Polr2I, Lamp1, CBP, Spc25, atos, krimp, Vps26, Etl1, mir-4918, Zn72D, Grip91,
ACC, Chi, CG7881, stas, Usp15-31, Kif3C, Indy, ecd, sac, CG14252, CG10802, Chro, Kdm4B, Abp1, CG11596, ClC-b, Ras85D, mahe, CG13560, opm, CG12096, crq, HINT1, MED14, CG13955,
gcl, Nf-YA, cyst, abs, COX6B, GCS1, FBgn0037744, fab1, borr, Reps, eIF3j, RpL37A, CenB1A, mad2, Trmt112, dwg, BBS1, CG6567, Nt5c, Tbcc, fzr, pths, CG8677, RpL35, Neb-cGP,
CG42512, Ttc7, FBgn0021818, AspRS-m, Uba2, Calr, Rhau, bon, CG11583, mir-9384, snoRNA:229, Fhos, HmgZ, larp, CheB42c, Rpn2, Top2, CG18661, DNAlig1, RhoGAPp190, ApepP, rux, ND-B14.5A, mthl7, tweek,
CG6470, tko, sol, CG14229, CG5149, Tcs3, kune, rho-7, Grx5, CG2767, Pex19, lncRNA:CR44517, snoRNA:Me28S-A982a, CG13088, CG30496, PGRP-LD, Vha36-1, CG6674, CR18166, CG11593, Nop56, phol, fwd, CG7744, CG15362,
CG8728, Sox14, Pgant7, CG11882, CanB, CtBP, wake, Invadolysin, Reph, Lrp4, CG16989, JMJD6, glec, wech, Adss, trbd, Vha16-1, cup, mRpL13, asRNA:CR43957, CG32095, Rpt5, Prosbeta1, RhoGAP15B, lncRNA:roX1,
Axud1, ste24a, Mpc1, Tsp97E, Cdk12, mute, Hacd1, CG18273, lbk, CG2017, CG15533, CG6962, ari-1, CG2124, Spase12, Ntf-2r, tud, lin-52, WRNexo, ebo, Itpr, fh, bur, BTBD9, jvl,
Hers, HnRNP-K, RhoGAP71E, scaf6, blw, deltaCOP, RpS5a, ATPsynbeta, Fib, mRpS26, SPoCk, Pbp49, CG5004, strat, CG5335, Ehbp1, Lamtor4, Nelf-E, CG17202, chico, Lk6, E(z), CG13334, CG31516, CG11263,
lncRNA:CR44809, MED19, Brf, bcn92, pasha, Pdk, QIL1, CG42238, lncRNA:CR44536, Sos, CG31140, mbf1, frj, CG10512, Rpn7, pont, PIG-B, Cbp80, snoRNA:Me28S-C2645c, B52, janB, rudhira, smg, l(2)k09022, Fdh,
Glys, CG8858, Nup37, Psi, a6, CG13197, xit, CG2924, PPO3, Rab23, Pur-alpha, smo, polo, Gbeta76C, slim, Ankle2, jumu, Baldspot, Veneno, CG8026, Targ3, PIG-Wb, Eaf, Uba1, FBgn0259700,
moi, CG2310, RpS11, mRpL55, ClC-c, mir-4910, CG4619, Ir60b, CG2972, Orc5, Sbds, Capr, CG12744, DCTN1-p150, nuf, BtbVII, CG8173, Cul1, Klp98A, thoc7, MTPAP, Vha55, sti, Naa40, CG15922,
Nhe3, fzy, Elp5, CG7332, Rab5, CG34133, snoRNA:Me28S-U2134b, Nipped-B, COX5B, CG4119, asRNA:CR46263, pns, morgue, Doa, dbo, Coq9, CG14182, mia, Rab14, wdb, CG18178, PEK, CG10053, Acadvl, Ack,
nonA-l, Zmynd8, Ggt-1, CG6707, RpS21, Pli, CG7806, CG33995, CG17186, CG1316, Hen1, Rab8, CG11123, FBgn0259705, Trs31, Tgs1, betaTub56D, Fem-1, Phae1, ND-B17, Atg3, CG31495, Pif1A, CG32808, LeuRS,
nod, CG33303, CG12849, CG5390, Syx1A, Chrac-16, wge, drosha, asRNA:CR44381, CG2852, c(2)M, Nup107, CycY, Cnx99A, CG5033, thoc6, CG1637, Grip71, Pka-R2, CG32104, jet, ThrRS, CG11737, gish, unc,
CG4866, unc-119, CG15812, CG6686, cana, CG5510, tgo, Rrp1, HBS1, CG15601, lncRNA:CR45438, mnb, Taf1, CG1172, Lint-1, CG4975, FBgn0038035, fs(1)N, shg, S6k, Uev1A, aus, alpha-Man-Ib, RpLP0, CG13742,
Syb, Spec2, asRNA:CR44431, if, Sf3b5, CstF50, msi, COX4, MED15, TrxT, CG4287, Axs, Nca, FBgn0039450, CG44286, Noc1, Sema2a, CG12121, l(2)09851, CG15916, Spt5, Mfap1, Zif, HipHop, CG7824,
Sec63, Septin4, cype, Atg1, Pez, CG7544, FBgn0267727, dre4, Rnp4F, Cdc45, lva, ND-B17.2, lncRNA:CR42549, RpL30, Ip259, Bx, CG6454, Polr2H, snoRNA:U49:66Da, CG13373, PpV, CG31638, CG8320, fray, Glyat,
baf, CG12974, Sce, mir-4980, CG17019, Adf1, ric8a, CG4872, CG17162, ND-15, wuho, lncRNA:CR44759, FBgn0259979, Grip84, CG30010, por, Su(var)3-7, asRNA:CR45479, FBgn0265988, CG10866, CG13384, stx, c12.1, CG6340, Nf1,
cerv, sick, Ufd1, SMC1, Jon25Bi, bcd, CG1542, CG30428, Cen, sle, Lsm12a, alphaTub84D, CG44000
